# PMC9316731-13059 2022 2728 MOESM2 ESM.xlsx-S4 AlternativeTSS ZF-D3A-mut-Gene CREBZF

Organism: Homo sapiens
Source: Enrichr library Rummagene transcription factors
Set type: gene sets mined from supplementary tables of open-access papers
Resource: https://rummagene.com/

Genes (21):
CDK19, DLG3, ELOC, FGGY, HSD17B11, MCF2L, NCOA7, NCOR2, OXR1, PARD3, RALBP1, SLC5A6, SUPT3H, TARBP2, TBL1X, TBL1Y, TCAIM, THADA, TRMT10A, ZC3H11A, ZC3H11B

Study: PMC9316731
